# glycerophosphodiester transmembrane transport

Organism: Candida albicans SC5314
Source: Gene Ontology annotations
Aspect: biological process
Evidence codes: IDA direct assay; IMP mutant phenotype

The process in which a glycerophosphodiester is transported across a membrane. Glycerophosphodiesters are small molecules composed of glycerol-3-phosphate and an alcohol, for example, glycerophosphoinositol.

Genes annotated directly (3):
- GIT1 (Git1p): acts upstream of or within, IDA PMID:21984707; IMP PMID:21984707
- GIT3 (Git3p): acts upstream of or within, IMP PMID:24114876
- GIT4 (Git4p): acts upstream of or within, IMP PMID:24114876

Identifier: GO:0001407
Parent terms: is a organophosphate ester transport; is a transmembrane transport
